transferase complex
Drosophila melanogaster, Gene Ontology annotations

A protein complex capable of catalyzing the transfer of a group, e.g. a methyl group, glycosyl group, acyl group, phosphorus-containing, or other groups, from one compound (generally regarded as the donor) to another compound (generally regarded as the acceptor).

Identifier: GO:1990234
Parent terms: is a catalytic complex
Child terms with annotated genes: ubiquitin ligase complex (172); EKC/KEOPS complex (3); glycosylphosphatidylinositol-N-acetylglucosaminyltransferase (GPI-GnT) complex (5); palmitoyltransferase complex (6); CAAX-protein geranylgeranyltransferase complex (2); glycine cleavage complex (4); protein farnesyltransferase complex (2); Rab-protein geranylgeranyltransferase complex (4); oligosaccharyltransferase complex (11); ubiquitin conjugating enzyme complex (6); mannosyltransferase complex (8); polyprenyl diphosphate synthase complex (4); Atg12-Atg5-Atg16 complex (3); methyltransferase complex (56); fatty acid beta-oxidation multienzyme complex (2); GPI-anchor transamidase complex (5); oxoglutarate dehydrogenase complex (5); transferase complex, transferring phosphorus-containing groups (204); SUMO ligase complex (9); EXT1-EXT2 complex (2); tRNA-guanine transglycosylase complex (2); 2-(3-amino-3-carboxypropyl)histidine synthase complex (2); branched-chain alpha-ketoacid dehydrogenase complex (4); oxoadipate dehydrogenase complex (3); acetyltransferase complex (95); sulfurtransferase complex (9); GTPBP3-MTO1 complex (2)
Aspect: cellular component
Further genes annotated only to more specific terms: 594
Evidence codes: IEA electronic annotation

Genes annotated directly (2):
- EloB (Elongin B): part of, IEA
- EloC (Elongin C): part of, IEA
